# cerebral hemisphere white matter

Organism: Mus musculus
Source: Alliance of Genome Resources curated wild-type expression
Aspect: anatomical structure

Genes expressed here (41):
- Acp2 (acid phosphatase 2, lysosomal): (TS28, RNA in situ) PMID:1506664
- Apc (APC, WNT signaling pathway regulator): (TS28, immunohistochemistry) PMID:16148239
- Arf1 (ARF GTPase 1): (TS28, immunohistochemistry) PMID:38227057
- Arf2 (ARF GTPase 2): (TS28, immunohistochemistry) PMID:38227057
- Arf3 (ARF GTPase 3): (TS28, immunohistochemistry) PMID:38227057
- Ascl1 (achaete-scute family bHLH transcription factor 1): (TS28, immunohistochemistry) PMID:16148239
- Atp10a (ATPase, class V, type 10A): (TS28, RNA in situ) PMID:11015572
- Calb2 (calbindin 2): (TS28, immunohistochemistry) PMID:19037081
- Ccnd2 (cyclin D2): (TS28, immunohistochemistry) PMID:16627858
- Cntn2 (contactin 2): (TS28, immunohistochemistry) PMID:8089271; (TS27, immunohistochemistry) PMID:8089271
- Ctnnd2 (catenin delta 2): (TS26, RNA in situ) PMID:10753311
- Ddc (dopa decarboxylase): (TS26, immunohistochemistry) PMID:19008461; (TS28, immunohistochemistry) PMID:19008461
- Dlx2 (distal-less homeobox 2): (TS27, knock-in reporter) PMID:12902388; (TS28, knock-in reporter) PMID:12902388; 1 more
- Efnb1 (ephrin B1): (TS26, immunohistochemistry) PMID:19515977; (TS24, immunohistochemistry) PMID:19515977
- Epha3 (Eph receptor A3): (TS24, immunohistochemistry) PMID:15892098; (TS27, immunohistochemistry) PMID:15892098
- Epha4 (Eph receptor A4): (TS27, immunohistochemistry) PMID:14516691
- Ephb2 (Eph receptor B2): (TS26, immunohistochemistry) PMID:19515977; (TS24, immunohistochemistry) PMID:19515977
- Gfap (glial fibrillary acidic protein): (TS26, immunohistochemistry) PMID:19515977; (TS24, immunohistochemistry) PMID:19515977; 1 more
- Gpx3 (glutathione peroxidase 3): (TS25, immunohistochemistry) PMID:21948268; (TS24, immunohistochemistry) PMID:21948268; 1 more
- Id4 (inhibitor of DNA binding 4): (TS28, immunohistochemistry) PMID:16148239
- L1cam (L1 cell adhesion molecule): (TS24, immunohistochemistry) PMID:15892098; (TS27, immunohistochemistry) PMID:1723996; 3 more
- Ncam1 (neural cell adhesion molecule 1): (TS27, immunohistochemistry) PMID:1723996; (TS28, immunohistochemistry) PMID:1723996
- Nefm (neurofilament, medium polypeptide): (TS28, immunohistochemistry) PMID:30766872
- Nkx2-2 (NK2 homeobox 2): (TS28, immunohistochemistry) PMID:16148239; (TS28, western) PMID:16148239; 1 more
- Nrcam (neuronal cell adhesion molecule): (TS28, immunohistochemistry) PMID:30766872
- Pecam1 (platelet/endothelial cell adhesion molecule 1): (TS26, immunohistochemistry) PMID:26646502
- Pgf (placental growth factor): (TS26, immunohistochemistry) PMID:26646502
- Plk1 (polo like kinase 1): (TS28, immunohistochemistry) PMID:36067731
- Plp1 (proteolipid protein (myelin) 1): (TS27, RNA in situ) PMID:9373029; (TS27, RNA in situ) PMID:7869079; 2 more
- Ptch1 (patched 1): (TS28, RT-PCR) PMID:16934747
- Rara (retinoic acid receptor, alpha): (TS22, immunohistochemistry) PMID:8174226
- Rarb (retinoic acid receptor, beta): (TS22, immunohistochemistry) PMID:8174226
- Rarg (retinoic acid receptor, gamma): (TS22, immunohistochemistry) PMID:8174226
- Slc17a5 (solute carrier family 17 (anion/sugar transporter), member 5): (TS28, immunohistochemistry) PMID:16023578
- Slc30a3 (solute carrier family 30 (zinc transporter), member 3): (TS27, RNA in situ) PMID:12401442
- Slit2 (slit guidance ligand 2): (TS25, RNA in situ) PMID:19515977
- Sox8 (SRY (sex determining region Y)-box 8): (TS28, knock-in reporter) PMID:11564878
- Timp2 (tissue inhibitor of metalloproteinase 2): (TS28, RNA in situ) PMID:16985004
- Trmt1l (tRNA methyltransferase 1 like): (TS28, knock-in reporter) PMID:17198746
- Vegfa (vascular endothelial growth factor A): (TS26, immunohistochemistry) PMID:26646502
- Zfp488 (zinc finger protein 488): (TS28, RNA in situ) PMID:16908628

Further genes annotated to more specific terms (162):
Sema4f, Npc1, Adamts4, Ppard, Prkar2b, Sema4d, Rtn4r, Sema6a, Phactr1, Metrn, Snca, Tmem98, Ngfr, Tubb3, Slc12a2, Zbtb20, Lpar4, Kpnb1, Mapk1, Chl1, Atp1b2, Olig1, Sox10, Spire2, Klk6,
Draxin, Lamp1, Slc6a9, Cnp, B3galt2, Pld4, Ntrk3, Gap43, Rab31, Psap, Pacsin1, Prkar1b, Dpy19l1, Trip6, Bcas1, Gbx2, Myrf, Rtn4rl1, Capn5, Mki67, Mecp2, Tead1, Pdcd10, Dpysl2, Map1b,
Satb2, Pdgfra, Ptpro, Ankk1, Sema5a, Fat3, Gpr19, Aqp4, Cntnap4, Ntn1, Dagla, Nwd1, Lpar2, Flot2, Mbp, Slc1a2, Neurod6, Hdac1, Aatk, Cnr1, Epha5, Rtl1, Rtn2, Fezf2, Mapk8,
Ptprd, Pip4k2a, Gabra4, Tbr1, Atxn3, Prox1, Prkaca, Prickle1, Pcna, Gstp2, Trf, Clic4, Rgma, Rtn4, Phactr4, Sstr1, Lpar1, Grik5, Grn, Prkaa2, Ipo9, C1ql1, Gpr37, Lgr6, Prom1,
Rgmb, Plekha1, Ulk4, Cacng4, Tyrobp, Mobp, Prkar2a, Gabbr1, Mapk3, Dcc, Phactr3, Ina, Rgs3, Aif1, Eva1c, Tlr7, Cntn5, Aplp1, Plppr5, Axl, Rspo1, Krit1, Bcl11b, Robo2, Gstp1,
Slc1a3, Lztr1, App, Robo1, Cyp17a1, Chst8, Tnk2, Opalin, Lnx2, Rtn4rl2, Neo1, Trem2, Nrp1, Bace1, Rtn3, Fzd10, C1ql3, Nefh, Rtn1, Podxl, Cask, Serpine2, Rbfox1, Prkar1a, Coro1c,
Prkacb, Zeb2, Epha7, Adam10, Cspg4, Kmt5b, Slc29a4, Lpar6, Ipo13, Ccm2, Olig2, Mapt

Identifier: EMAPA:35237
Parent terms: is a brain white matter; part of cerebral hemisphere
Child terms with annotated genes: external capsule (9); fornix (15); hippocampal commissure (15); intercerebral commissure (154); cerebral internal capsule (43)
